pleomorphic xanthoastrocytoma
Rattus norvegicus, Alliance of Genome Resources disease annotations

A low grade glioma that is characterized by pleomorphic and lipidized cells expressing GFAP often surrounded by a reticulin network and eosinophilic granular bodies.

Identifier: DOID:4852
Synonyms: Pleomorphic Xantho-astrocytoma; PXA
Parent terms: is a low grade glioma
Evidence codes: IEA electronic annotation

Associated genes (3):
- Braf (B-Raf proto-oncogene, serine/threonine kinase): implicated via orthology, IEA based on BRAF (Hsa)
- Pole (DNA polymerase epsilon, catalytic subunit): implicated via orthology, IEA based on POL2 (Sce)
- Tsc1 (TSC complex subunit 1): marker via orthology, IEA based on TSC1 (Hsa)
